Organism: Homo sapiens
Source: DisGeNET, all sources
Class: Finding

Score 0.1 to 0.3 (7):
- COL2A1 (collagen type II alpha 1 chain)
- COL11A2 (collagen type XI alpha 2 chain)
- LIFR (LIF receptor subunit alpha)
- MATN3 (matrilin 3)
- CHST3 (carbohydrate sulfotransferase 3)
- SRCAP (Snf2 related CREBBP activator protein)
- TRPV4 (transient receptor potential cation channel subfamily V member 4)

Disease: Enlarged joints
UMLS: C1859111
